Organism: Homo sapiens
Source: Orphanet rare diseases and associated genes

Associated genes (1):
- LORICRIN (loricrin cornified envelope precursor protein): disease-causing germline mutation(s), PMID:17953701 PMID:12072018

Disease: Keratoderma hereditarium mutilans with ichthyosis
A rare diffuse, mutilating, hereditary palmoplantar keratoderma characterized by severe, honeycomb-pattern palmoplantar keratosis and pseudoainhum of the digits leading to autoamputation, associated with mild to moderate congenital sensorineural hearing loss. Additional features include stellate keratosis on the extensor surfaces of the fingers, feet, elbows and knees. Alopecia, onychogryphosis, nail dystrophy or clubbing, spastic paraplegia and myopathy may also be associated.
Identifier: ORPHA:79395
Parent terms: is a Autosomal dominant diffuse mutilating palmoplantar keratoderma; is a Inherited non-syndromic ichthyosis
